# TTF2

Organism: Homo sapiens
Source: Harmonizome dataset Pathway Commons Protein-Protein Interactions
Set type: interacting protein
Association: protein-protein associations from low-throughput or high-throughput protein-protein interaction data
Measurement: association by data aggregation

transcription termination factor, RNA polymerase II. This gene encodes a member of the SWI2/SNF2 family of proteins, which play a critical role in altering protein-DNA interactions. The encoded protein has been shown to have dsDNA-dependent ATPase activity and RNA polymerase II termination activity. This protein interacts with cell division cycle 5-like, associates with human splicing complexes, and plays a role in pre-mRNA splicing. [provided by RefSeq, Jul 2008] (NCBI Entrez Gene Database, 8458)

Genes (253):
NOP2 H1-10 SMC1A MAP2K5 DNAJA2 DKC1 THRAP3 MDN1 WDR74 DNAJA3 SMC4 SLC25A42 PML USF2 NFIA MYB MATR3 GTF2I POLE2 WDR33 ETV5 BDH1 SKIL NR2F1 PNN
YLPM1 MDM2 DNTTIP1 UBD STAG1 MIDEAS MYCBP2 BRCA1 KDM1A RBM22 MCCC2 WDR36 SMARCB1 BCLAF1 HSD17B12 NOP56 RAN SMC3 SMAD7 ELP1 HSPA4 ZFR ACAT1 PITPNA OBI1
TOPBP1 UHRF2 SON RRP12 SRRM2 TFAP4 ZNF326 APEX1 HSPA5 RB1 EHMT1 HERC2 CHRAC1 NUP98 UTP18 THYN1 SMARCC2 DDX39B CAD GCN1 BAG2 ANKRD28 AGPS SBF1 DNTTIP2
CEBPZ ZBTB7B ZBTB7A MBD2 PPP6R3 TNIP1 GCFC2 INO80E PCNA EBNA1BP2 HUWE1 PPAN PARP2 PPP6C HINFP NUP153 CKAP5 PRDX4 CLPB MYBL2 ADNP ZHX3 ATP2A3 IGF2BP3 SAP130
DNAJB2 NVL IK CABIN1 RIF1 RCN2 SF3B2 HSP90B1 ESRRA SF3A1 UTP4 DNAJB11 UBP1 PFDN6 RBM28 DRAP1 CDKL3 MTA3 MLF2 TERF2IP RBM12B-AS1 XAB2 PFDN5 CTBP1 PHIP
PES1 GRN HDAC2 S100A8 BAZ1B UTP6 ATAD2 YBX3 KIF4A UQCRH ERLIN2 HSPD1 SIRT3 PRPF6 TFCP2 UBC TFCP2L1 RCOR2 AKAP8L ARID1A POLR2B UBR5 PDCD11 TTC27 RCN1
RBM14 SP1 CDC5L HDAC11 PFDN2 WRNIP1 NFIC GEMIN2 PDCD6IP PPP6R1 CTCF KNTC1 H3C2 ZNF462 SMAD1 ATG2B USP10 NR2F6 ZNF335 SYNE2 NAV3 DNAJB6 CLOCK ARID2 NUP133
RBM34 PPP6R2 BTAF1 TFIP11 NDUFA10 NGEF YEATS2 POLR2A PGAP1 AIFM1 SIN3B ZZZ3 ANKRD52 RUNX1 IKZF1 PRDM16 DDX27 GEMIN4 WIZ PRKDC ZMYM2 HSPA9 TERF2 SUGT1 TACC3
ATP5F1B CPT1A MSH6 CALU EHMT2 HDAC1 DR1 BRD7 ANKRD44 CCT3 HJURP UGDH NUP93 ZSCAN1 CMYA5 RAD50 UTP14A AKAP8 HNRNPA1 PKNOX1 HMGB2 SEC16A SMN2 ATP5F1A DICER1
HSPA1L HPF1 YBX2 C2CD5 DCP1A HEATR1 NR2F2 PAXBP1 MTCL3 SNW1 MAIP1 CNOT10 ACIN1 SP3 NFATC2 NUP85 HMGB3 CCT4 VRK1 DNAJA1 NCAPD2 HNRNPA2B1 HMGB1 HHIP MDC1
SMARCE1 DDX20 CNOT1

Link: http://www.ncbi.nlm.nih.gov/gene/8458
